microRNA set: corticotropin hormone receptor binding (GO:0031780)
Species: Homo sapiens
Database: miEAA, GO Annotations indirect mature

microRNAs (1):
- hsa-miR-21-5p
